Organism: Homo sapiens
Source: Harmonizome dataset Rummagene Transcription Factor Associations 2026
Set type: transcription factor
Association: gene-transcription factor associations from automated text-mining of biomedical literature
Measurement: association by text-mining

Genes (39):
APOE, ARL13B, ASTN2, B9D2, BHLHE22, CCP110, CEP83, CNTLN, COL4A1, DNAH8, ERVW-1, FRG2C, GPT, GUCA1C, HTR2A, IFT20, IFT57, IFT80, IFT81, IL13, IL18, KIF3A, LTF, MLPH, MMP9,
MPO, MYO5A, PRF1, PRR12, SDR9C7, SERPINF1, SLC4A4, SLC6A4, SLC7A14, TGM1, TMEM216, TRPV1, TTLL10, USP50

Gene list: PMC12263605-DataSheet1.pdf-415-LIN54_LIN54
Study: PMC12263605
